GO term: tRNA 5'-leader removal
Species: Arabidopsis thaliana
Database: Gene Ontology annotations
Description: Generation of the mature 5'-end of the tRNA, usually via an endonucleolytic cleavage by RNase P.
Identifier: GO:0001682
Synonyms: tRNA 5' leader removal
Parent terms: is a tRNA 5'-end processing
Aspect: biological process
Evidence codes: IBA biological aspect of ancestor; IDA direct assay; IEA electronic annotation; IMP mutant phenotype

Genes annotated directly (5):
- POP1 (ribonuclease Ps): involved in, IBA
- PRORP2 (proteinaceous RNase P 2): acts upstream of or within, IDA PMID:22549728 | involved in, IBA; IEA
- PRORP3 (proteinaceous RNase P 3): acts upstream of or within, IDA PMID:22549728 | involved in, IDA PMID:22549728; IBA; IEA
- EMB1687 (ribonuclease P family protein / Rpp14 family protein): involved in, IEA
- PRORP1 (proteinaceous RNase P 1): acts upstream of or within, IMP PMID:25793367 | involved in, IBA
